Organism: Homo sapiens
Source: Alliance of Genome Resources disease annotations
Evidence codes: IAGP association of genotype and phenotype

Associated genes (1):
- SPARC (secreted protein acidic and cysteine rich): implicated, IAGP

Disease: osteogenesis imperfecta type 17
An osteogenesis imperfecta that has material basis in mutation in the SPARC gene on chromosome 5q33.
Identifier: DOID:0110338
Synonyms: OI17; osteogenesis imperfecta type XVII; SPARC-related condition
Parent terms: is a autosomal recessive disease; is a osteogenesis imperfecta
